Relations of Homo sapiens ABTB1 in MSigDB transcription factor motif sets, through Pathway Commons

ABTB1 has its expression controlled by FOXF2; FOXO3; SP1.